TPP1 (Homo sapiens): relations recorded in MSigDB transcription factor motif sets

TPP1 has its expression controlled by BACH1; FOXO3; JUN; ONECUT1; PDX1; SREBF1; ZHX2.